Set: Oxidative Stress(Homo sapiens)
Species: Homo sapiens
Database: Harmonizome dataset WikiPathways Pathways 2014
Link: http://www.wikipathways.org/instance/WP408_r78546
Set type: pathway

Genes (32):
TXN2 TXNRD1 CYBA GCLC SOD1 NFKB1 MGST1 FOS CAT MT1X GSTT2B CYP1A1 SP1 GPX3 JUNB TXNRD2 MAPK10 MAOA UGT1A6 XDH NFIX MAPK14 GSTT2 NOX4 HMOX1
SOD3 GPX1 LOC100129518 NFE2L2 GSR NQO1 SOD2
